Organism: Homo sapiens
Source: miEAA, GO Annotations mature

microRNAs (2):
hsa-miR-214-3p, hsa-miR-221-3p

microRNA set: positive regulation of vascular associated smooth muscle cell dedifferentiation (GO:1905176)
